GO term: regulation of cholesterol import
Species: Mus musculus
Database: Gene Ontology annotations
Description: Any process that modulates the rate, frequency or extent of cholesterol import. Cholesterol import is the directed movement of cholesterol into a cell or organelle.
Identifier: GO:0060620
Parent terms: is a regulation of cholesterol transport
Regulates: regulates cholesterol import
Child terms with annotated genes: negative regulation of cholesterol import (3); positive regulation of cholesterol import (5)
Aspect: biological process
Evidence codes: IEA electronic annotation; ISO sequence orthology; ISS sequence or structural similarity

Genes annotated directly (1):
- Lamtor1 (late endosomal/lysosomal adaptor, MAPK and MTOR activator 1): involved in, ISS; IEA; ISO

Further genes annotated to more specific terms (8):
- Mpo (myeloperoxidase)
- Scp2 (sterol carrier protein 2, liver)
- Apoa2 (apolipoprotein A-II)
- Adipoq (adiponectin, C1Q and collagen domain containing)
- Washc1 (WASH complex subunit 1)
- Lrp1 (low density lipoprotein receptor-related protein 1)
- Apoc3 (apolipoprotein C-III)
- Commd1 (COMM domain containing 1)
